Organism: Caenorhabditis elegans
Source: WormBase anatomy annotations

Genes expressed here (2):
- egl-5 (Homeobox protein egl-5): WBPaper00003426
- pag-3 (Zinc finger protein GFI1 homolog pag-3): WBPaper00005229

Structure: P12.aa
post-embryonic cell of pedigree P12.aa
Identifier: WBbt:0007230
Parent terms: is a post-embryonic cell
